Staphylococcus Aureus Pneumonia
Homo sapiens, Harmonizome dataset DisGeNET Gene-Disease Associations

Link: https://www.disgenet.org/browser/0/1/0/C0857862
Set type: disease
Association: gene-disease associations curated from genetic association studies
Measurement: genetic association by data aggregation from genome-wide association and other genetic association studies

Genes (7):
NFE2L2, PTPN11, GABPA, HP, BPIFA1, CLCA1, AGER
